Organism: Mus musculus
Source: Alliance of Genome Resources curated wild-type expression
Aspect: anatomical structure

Genes expressed here (115):
- Agrn (agrin): (TS24, immunohistochemistry) PMID:18757743
- Alcam (activated leukocyte cell adhesion molecule): (TS23, RNA in situ) PMID:12799069
- Alpl (alkaline phosphatase, liver/bone/kidney): (TS26, immunohistochemistry) PMID:23694930
- Amelx (amelogenin, X-linked): (TS27, immunohistochemistry) PMID:9199671; (TS26, immunohistochemistry) PMID:8062146
- Apcdd1 (adenomatosis polyposis coli down-regulated 1): (TS22, RNA in situ) PMID:26170146
- Becn1 (beclin 1, autophagy related): (TS24, immunohistochemistry) PMID:23793984; (TS27, immunohistochemistry) PMID:23793984; 1 more
- Bmp2 (bone morphogenetic protein 2): (TS22, RNA in situ) PMID:15136142; (TS26, immunohistochemistry) PMID:14688221
- Bmp4 (bone morphogenetic protein 4): (TS22, RNA in situ) PMID:9486790; (TS23, immunohistochemistry) PMID:14688221
- Bmp7 (bone morphogenetic protein 7): (TS22, RNA in situ) PMID:8808404
- Bmpr1a (bone morphogenetic protein receptor, type 1A): (TS22, immunohistochemistry) PMID:16432712; (TS26, immunohistochemistry) PMID:16432712
- Bmpr1b (bone morphogenetic protein receptor, type 1B): (TS26, immunohistochemistry) PMID:16432712
- Bmpr2 (bone morphogenetic protein receptor type 2): (TS26, immunohistochemistry) PMID:16432712; (TS22, RNA in situ) PMID:36675162
- Bnc2 (basonuclin zinc finger protein 2): (TS27, knock-in reporter) PMID:26923665
- Brd9 (bromodomain containing 9): (TS24, immunohistochemistry) PMID:42560112; (TS27, immunohistochemistry) PMID:42560112; 2 more
- Bsg (basigin): (TS26, immunohistochemistry) PMID:27075451; (TS27, immunohistochemistry) PMID:27075451; 1 more
- Cav1 (caveolin 1, caveolae protein): (TS22, immunohistochemistry) PMID:27075451; (TS27, immunohistochemistry) PMID:27075451; 1 more
- Ccn2 (cellular communication network factor 2): (TS27, RNA in situ) PMID:12712324
- Cdh1 (cadherin 1): (TS22, immunohistochemistry) PMID:14997319; (TS26, immunohistochemistry) PMID:11878758
- Cdh3 (cadherin 3): (TS22, immunohistochemistry) PMID:14997319
- Cdkn1a (cyclin dependent kinase inhibitor 1A): (TS22, RNA in situ) PMID:9486790; (TS22, RNA in situ) PMID:15136142
- Cldn1 (claudin 1): (TS22, RNA in situ) PMID:17075866
- Cldn4 (claudin 4): (TS22, RNA in situ) PMID:17075866
- Col18a1 (collagen, type XVIII, alpha 1): (TS24, immunohistochemistry) PMID:18757743
- Col4a1 (collagen, type IV, alpha 1): (TS24, immunohistochemistry) PMID:18757743
- Col4a2 (collagen, type IV, alpha 2): (TS24, immunohistochemistry) PMID:18757743
- Col4a5 (collagen, type IV, alpha 5): (TS24, immunohistochemistry) PMID:18757743
- Col4a6 (collagen, type IV, alpha 6): (TS24, immunohistochemistry) PMID:18757743
- Cpne7 (copine VII): (TS28, immunohistochemistry) PMID:30863901; (TS26, immunohistochemistry) PMID:30863901
- Ctnnb1 (catenin beta 1): (TS22, immunohistochemistry) PMID:14997319
- Dab1 (disabled 1): (TS23, RNA in situ) PMID:11472853
- Dact2 (dishevelled-binding antagonist of beta-catenin 2): (TS24, RNA in situ) PMID:20170752; (TS22, RNA in situ) PMID:20170752; 1 more
- Dmp1 (dentin matrix protein 1): (TS28, immunohistochemistry) PMID:42560112
- Dnaja1 (DnaJ heat shock protein family (Hsp40) member A1): (TS23, RNA in situ) PMID:12495215; (TS24, RNA in situ) PMID:12495215; 1 more
- Dspp (dentin sialophosphoprotein): (TS26, RNA in situ) PMID:19783797; (TS28, immunohistochemistry) PMID:42560112
- Eda (ectodysplasin-A): (TS23, RNA in situ) PMID:10642790; (TS25, RNA in situ) PMID:10642790; 1 more
- Edar (ectodysplasin-A receptor): (TS22, RNA in situ) PMID:15136142
- Egfl6 (EGF-like-domain, multiple 6): (TS24, immunohistochemistry) PMID:18757743
- Epas1 (endothelial PAS domain protein 1): (TS24, immunohistochemistry) PMID:35912776; (TS26, immunohistochemistry) PMID:35912776
- Fam20c (FAM20C, golgi associated secretory pathway kinase): (TS27, immunohistochemistry) PMID:20644212; (TS28, immunohistochemistry) PMID:20644212; 7 more
- Fgf4 (fibroblast growth factor 4): (TS24, RNA in situ) PMID:7848830; (TS24, RNA in situ) PMID:12591596; 7 more
- Fras1 (Fraser extracellular matrix complex subunit 1): (TS24, immunohistochemistry) PMID:18757743
- Frem1 (Fras1 related extracellular matrix protein 1): (TS24, immunohistochemistry) PMID:18757743
- Hif1a (hypoxia inducible factor 1, alpha subunit): (TS24, immunohistochemistry) PMID:35912776; (TS26, immunohistochemistry) PMID:35912776
- Hsp90aa1 (heat shock protein 90, alpha (cytosolic), class A member 1): (TS23, RNA in situ) PMID:12495215; (TS24, RNA in situ) PMID:12495215; 1 more
- Hspa8 (heat shock protein family A (Hsp70) member 8): (TS22, RNA in situ) PMID:12495215; (TS23, RNA in situ) PMID:12495215; 1 more
- Hspg2 (perlecan (heparan sulfate proteoglycan 2)): (TS24, immunohistochemistry) PMID:18757743
- Irx1 (Iroquois homeobox 1): (TS27, knock-in reporter) PMID:28746823
- Itgb5 (integrin beta 5): (TS22, RNA in situ) PMID:7848840
- Jup (junction plakoglobin): (TS26, immunohistochemistry) PMID:11878758
- Kdr (kinase insert domain protein receptor): (TS26, immunohistochemistry) PMID:30793310
- Klf4 (Kruppel-like transcription factor 4 (gut)): (TS26, immunohistochemistry) PMID:42560112; (TS24, immunohistochemistry) PMID:42560112; 2 more
- Lama2 (laminin, alpha 2): (TS24, immunohistochemistry) PMID:18757743
- Lama5 (laminin, alpha 5): (TS24, immunohistochemistry) PMID:18757743
- Lamb1 (laminin B1): (TS24, immunohistochemistry) PMID:18757743
- Lamb2 (laminin, beta 2): (TS24, immunohistochemistry) PMID:18757743
- Lamb3 (laminin, beta 3): (TS27, RNA in situ) PMID:8081888
- Lamc1 (laminin, gamma 1): (TS24, immunohistochemistry) PMID:18757743
- Lamc3 (laminin gamma 3): (TS24, immunohistochemistry) PMID:18757743
- Lef1 (lymphoid enhancer binding factor 1): (TS22, RNA in situ) PMID:15136142
- Lin28a (lin-28 homolog A): (TS27, immunohistochemistry) PMID:28683410; (TS28, immunohistochemistry) PMID:28683410; 2 more
- Lin28b (lin-28 homolog B): (TS26, immunohistochemistry) PMID:28683410; (TS22, immunohistochemistry) PMID:28683410
- Map1lc3a (microtubule-associated protein 1 light chain 3 alpha): (TS28, immunohistochemistry) PMID:23052835; (TS26, immunohistochemistry) PMID:23052835; 3 more
- Mdk (midkine): (TS26, immunohistochemistry) PMID:7698992; (TS23, immunohistochemistry) PMID:7698992
- Mki67 (antigen identified by monoclonal antibody Ki 67): (TS27, immunohistochemistry) PMID:22226978
- Msx2 (msh homeobox 2): (TS24, RNA in situ) PMID:1358591; (TS25, RNA in situ) PMID:1358591; 3 more
- mt-Atp6 (ATP synthase 6, mitochondrial): (TS24, RNA in situ) PMID:21213027; (TS26, RNA in situ) PMID:21213027; 2 more
- Myc (Myc proto-oncogene, bHLH transcription factor): (TS22, RNA in situ) PMID:2911736; (TS24, RNA in situ) PMID:2911736
- Nid1 (nidogen 1): (TS24, immunohistochemistry) PMID:18757743
- Nid2 (nidogen 2): (TS24, immunohistochemistry) PMID:18757743
- Npnt (nephronectin): (TS24, immunohistochemistry) PMID:18757743
- Ntn1 (netrin 1): (TS24, immunohistochemistry) PMID:18757743
- Ntn4 (netrin 4): (TS24, immunohistochemistry) PMID:18757743
- Nucleolin (nucleolin multifunctional protein): (TS24, RNA in situ) PMID:17562718; (TS23, immunohistochemistry) PMID:17562718; 6 more
- Papln (papilin, proteoglycan-like sulfated glycoprotein): (TS24, immunohistochemistry) PMID:18757743
- Pcdhga12 (protocadherin gamma subfamily A, 12): (TS26, RNA in situ) PMID:11472853; (TS23, RNA in situ) PMID:11472853
- Pcna (proliferating cell nuclear antigen): (TS26, immunohistochemistry) PMID:18082678
- Pdgfra (platelet derived growth factor receptor, alpha polypeptide): (TS27, immunohistochemistry) PMID:8901196; (TS22, immunohistochemistry) PMID:8901196
- Pdgfrb (platelet derived growth factor receptor, beta polypeptide): (TS22, immunohistochemistry) PMID:8901196; (TS27, immunohistochemistry) PMID:8901196
- Pdlim7 (PDZ and LIM domain 7): (TS26, immunohistochemistry) PMID:20706776; (TS22, immunohistochemistry) PMID:20706776; 1 more
- Pgk1 (phosphoglycerate kinase 1): (TS26, RNA in situ) PMID:18228199; (TS24, RNA in situ) PMID:18228199; 1 more
- Pkp1 (plakophilin 1): (TS27, immunohistochemistry) PMID:27015268
- Prnp (prion protein): (TS26, immunohistochemistry) PMID:21083616
- Rell2 (RELT-like 2): (TS24, immunohistochemistry) PMID:18757743
- Reln (reelin): (TS23, RNA in situ) PMID:11472853; (TS26, RNA in situ) PMID:11472853
- Rpl21 (ribosomal protein L21): (TS24, RNA in situ) PMID:20043235; (TS26, RNA in situ) PMID:20043235; 2 more
- Sack1h (scaffolding CK1 anchoring protein H): (TS24, RNA in situ) PMID:19545854; (TS26, RNA in situ) PMID:19545854
- Satb2 (special AT-rich sequence binding protein 2): (TS27, immunohistochemistry) PMID:32873389
- Sdc1 (syndecan 1): (TS22, RNA in situ) PMID:32220631; (TS23, RNA in situ) PMID:32220631
- Sdc2 (syndecan 2): (TS22, immunohistochemistry) PMID:32220631; (TS23, immunohistochemistry) PMID:32220631
- Set (SET nuclear proto-oncogene): (TS24, RNA in situ) PMID:11931383; (TS23, RNA in situ) PMID:11931383
- Shh (sonic hedgehog signaling molecule): (TS22, RNA in situ) PMID:15136142; (TS22, RNA in situ) PMID:8808404; 1 more
- Slc20a1 (solute carrier family 20, member 1): (TS28, RNA in situ) PMID:28892649
- Slc2a1 (solute carrier family 2 (facilitated glucose transporter), member 1): (TS22, immunohistochemistry) PMID:22226978; (TS27, immunohistochemistry) PMID:22226978
- Slc2a2 (solute carrier family 2 (facilitated glucose transporter), member 2): (TS22, immunohistochemistry) PMID:22226978; (TS26, immunohistochemistry) PMID:22226978; 1 more
- Slc34a2 (solute carrier family 34 (sodium phosphate), member 2): (TS28, immunohistochemistry) PMID:28892649; (TS28, RNA in situ) PMID:28892649
- Slit1 (slit guidance ligand 1): (TS26, RNA in situ) PMID:12591596; (TS24, RNA in situ) PMID:12591596
- Smoc1 (SPARC related modular calcium binding 1): (TS24, immunohistochemistry) PMID:18757743
- Smoc2 (SPARC related modular calcium binding 2): (TS24, immunohistochemistry) PMID:18757743
- Sox2 (SRY (sex determining region Y)-box 2): (TS22, immunohistochemistry) PMID:23462476; (TS24, immunohistochemistry) PMID:23462476; 2 more
- Sulf1 (sulfatase 1): (TS24, RNA in situ) PMID:18213582
- Tjp1 (tight junction protein 1): (TS26, immunohistochemistry) PMID:12507281
- Tjp2 (tight junction protein 2): (TS26, immunohistochemistry) PMID:12507281
- Tmsb10 (thymosin beta 10): (TS28, RNA in situ) PMID:24623079; (TS22, RNA in situ) PMID:24623079; 4 more
- Tmsb4x (thymosin, beta 4, X chromosome): (TS23, RNA in situ) PMID:24623079; (TS26, RNA in situ) PMID:24623079; 3 more
- Tnfrsf19 (tumor necrosis factor receptor superfamily, member 19): (TS22, RNA in situ) PMID:14699584
- Tor1aip2 (torsin A interacting protein 2): (TS23, RNA in situ) PMID:20623326; (TS25, RNA in situ) PMID:20623326; 1 more
- Traf1 (TNF receptor-associated factor 1): (TS23, RNA in situ) PMID:12711536; (TS22, RNA in situ) PMID:12711536
- Traf2 (TNF receptor-associated factor 2): (TS23, RNA in situ) PMID:12711536; (TS22, RNA in situ) PMID:12711536
- Traf3 (TNF receptor-associated factor 3): (TS23, RNA in situ) PMID:12711536; (TS22, RNA in situ) PMID:12711536
- Traf4 (TNF receptor associated factor 4): (TS23, RNA in situ) PMID:12711536; (TS22, RNA in situ) PMID:12711536
- Traf6 (TNF receptor-associated factor 6): (TS23, RNA in situ) PMID:12711536; (TS22, RNA in situ) PMID:12711536
- Tuft1 (tuftelin 1): (TS27, immunohistochemistry) PMID:9199671
- Vwa1 (von Willebrand factor A domain containing 1): (TS24, immunohistochemistry) PMID:18757743
- Vwc2 (von Willebrand factor C domain containing 2): (TS24, immunohistochemistry) PMID:18757743
- Wnt10b (WNT family member 10B): (TS22, RNA in situ) PMID:15136142; (TS26, immunohistochemistry) PMID:14688221

Structure: lower jaw molar enamel organ
Identifier: EMAPA:18296
Parent terms: is a lower jaw tooth enamel organ; is a molar enamel organ; part of lower jaw molar epithelium
